Phenotype: abnormal limbic system morphology
Species: Mus musculus
Database: Mouse Genome Informatics, Mammalian Phenotype annotations of single-gene genotypes
Description: any structural anomaly of any of a collection of structures in the brain involved in emotion, motivation and emotional aspects of memory; these structures act together to control the endocrine system and the autonomic nervous system
Identifier: MP:0004166
Parent terms: is a abnormal forebrain morphology
Child terms with annotated genes: abnormal hippocampus morphology (329); abnormal amygdala morphology (15); abnormal hypothalamus morphology (42); abnormal nucleus accumbens morphology (3); abnormal fornicate gyrus morphology (20); abnormal orbitofrontal cortex morphology (1)
Further genes annotated only to more specific terms: 371

Genes whose perturbation gives this phenotype (4):
- Faah (fatty acid amide hydrolase): Faah<tm1.1Flee>/Faah<tm1.1Flee> PMID:25731744
- Gm2a (GM2 ganglioside activator protein): Gm2a<tm1Rlp>/Gm2a<tm1Rlp> PMID:9223328
- Nr2e1 (nuclear receptor subfamily 2, group E, member 1): Nr2e1<tm1Gsc>/Nr2e1<tm1Gsc> PMID:9394001
- Usp14 (ubiquitin specific peptidase 14): Usp14<ax-J>/Usp14<ax-J> PMID:5855800
